putrescine biosynthetic process
Saccharomyces cerevisiae S288C, Gene Ontology annotations

The chemical reactions and pathways resulting in the formation of putrescine, 1,4-diaminobutane; putrescine can be synthesized from arginine or ornithine and is the metabolic precursor of spermidine and spermine.

Identifier: GO:0009446
Synonyms: putrescine anabolism; putrescine biosynthesis; putrescine formation; putrescine synthesis
Parent terms: is a polyamine biosynthetic process; is a putrescine metabolic process
Aspect: biological process
Evidence codes: IBA biological aspect of ancestor; IMP mutant phenotype; RCA reviewed computational analysis

Genes annotated directly (1):
- SPE1 (ornithine decarboxylase SPE1): involved in, IMP PMID:7929015; IBA; RCA
